Organism: Drosophila melanogaster
Source: Alliance of Genome Resources disease annotations
Evidence codes: IEA electronic annotation

Associated genes (1):
- para (paralytic): implicated via orthology, IEA based on SCN5A (Hsa), Scn5a (Mmu)

Disease: progressive familial heart block type IA
A progressive familial heart block characterized by autosomal dominant inheritance of cardiac bundle branch disorder that may progress to complete heart block that has material basis in mutation in the SCN5A gene on chromosome 3p21.
Identifier: DOID:0111074
Synonyms: PCCD; PFHB1A; PFHBIA; PROGRESSIVE FAMILIAL HEART BLOCK, TYPE 1A
Parent terms: is a autosomal dominant disease; is a Bundle-Branch Block; is a Progressive Familial Heart Block Type I
